Set: lice infestation
Species: Homo sapiens
Database: Harmonizome dataset DISEASES Text-mining Gene-Disease Association Evidence Scores
Description: A parasitic ectoparasitic infectious disease that involves infestation of lice, which are blood-feeding ectoparasitic insects of the order Phthiraptera. (Human Disease Ontology, DOID_5502)
Set type: disease
Association: gene-disease associations from automated text-mining of biomedical literature
Measurement: association by text-mining

Genes (145):
PIGY, DNAH8, CCR10, CD300E, CAT, TMEM132D, NPS, CCNK, GPX5, GPX4, TPM1, SOD2, GPX1, TRIM11, GSTA3, GSTA2, GSTA4, GSTA1, CTNNA2, GSR, ILF2, KLK4, ADSL, TMIE, ST8SIA2,
KDR, ATF7, MGAM, FBF1, ATE1, GLYATL1, CA14, PSMB1, H1-10, CMKLR2, PYGB, PYGL, CYLD, HSPA4, AMPD2, SELENOM, B4GALNT2, GPR176, PYGM, EGOT, MDH2, ACHE, GRIK2, MDH1, DTX1,
PFDN4, SCN8A, ARHGAP4, PPIG, IL20RB, MAPK1IP1L, H1-2, IDH2, SLC30A2, CS, DSCAM, H1-1, CA5A, DDX47, IGHE, TMBIM6, PFAS, TIMELESS, SERPINB1, SUMO1, SPG7, LATS1, CSRP3, NMS, HSP90AA1,
TDG, SNRPA, ALLC, PLCH2, USP9X, MYBPC1, ALPP, HSPA8, STX8, CAPNS1, AKR7A2, MARCHF7, CASP9, ATAD3A, CA13, CHIA, GABARAP, HEXD, IGHV3-30, SLC25A20, TMPRSS15, HSPD1, SPAG9, BTNL2, RPIA,
OR10T2, CA6, TBK1, DECR1, HSD17B1, BCHE, WNT2, IMMT, CBS, TSKU, CA12, CA7, PPIF, NKX2-1, CA5B, PRDX6, LEPR, CASK, CDR2, ODC1, TNFRSF11A, NCR3, RNASE1, SLC8A1, MS4A2,
SOCS2, ALPG, ALPL, NT5C, ATP11A, LYZ, LDHC, GNAQ, FGF8, DNAJB1, MYD88, TXN, PTMS, MARS1, CTRL, CHAT, OGDH, VEGFB, POR, CA3
